GO term: cellular response to aldosterone
Species: Homo sapiens
Database: Gene Ontology annotations
Description: Any process that results in a change in state or activity of a cell (in terms of movement, secretion, enzyme production, gene expression, etc.) as a result of an aldosterone stimulus.
Identifier: GO:1904045
Parent terms: is a cellular response to mineralocorticoid stimulus; is a cellular response to alcohol; is a cellular response to aldehyde; is a cellular response to ketone; is a response to aldosterone
Aspect: biological process
Evidence codes: IEA electronic annotation; NAS non-traceable author statement

Genes annotated directly (6):
- SCNN1A (sodium channel epithelial 1 subunit alpha): involved in, NAS PMID:24419567
- SCNN1D (sodium channel epithelial 1 subunit delta): involved in, NAS PMID:24419567
- SCNN1G (sodium channel epithelial 1 subunit gamma): involved in, NAS PMID:24419567
- HCN2 (hyperpolarization activated cyclic nucleotide gated potassium and sodium channel 2): involved in, IEA
- SCNN1B (sodium channel epithelial 1 subunit beta): involved in, NAS PMID:24419567
- AIFM1 (apoptosis inducing factor mitochondria associated 1): involved in, IEA

Complexes and other annotated entities (3):
- Amiloride-sensitive sodium channel complex, alpha-beta-gamma: involved in, NAS PMID:24419567
- Amiloride-sensitive sodium channel complex, delta-alpha-beta-gamma: involved in, NAS PMID:24419567
- Amiloride-sensitive sodium channel complex, delta-beta-gamma: involved in, NAS PMID:24419567
